Organism: Mus musculus
Source: miEAA, miRWalk GO mature

microRNAs (4):
- mmu-miR-340-5p
- mmu-miR-301b-3p
- mmu-miR-223-3p
- mmu-miR-19b-3p

microRNA set: GO0004551 nucleotide diphosphatase activity
